chorionic
Homo sapiens, Harmonizome dataset GeneRIF Biological Term Annotations

Set type: biological term
Association: gene-biological term associations from literature-supported statements describing functions of genes
Measurement: association by literature curation

Genes (86):
ANGPT2, CGA, INHBC, POU5F1, GCM1, MTA1, MMP9, CGB5, NEWENTRY, IL25, MEST, NANOG, KITLG, CD163, MUC1, MTOR, IGF2, HMOX2, ATF4, CGB3, SLC5A5, IGF1, TLR4, GH1, TIMP3,
LGALS13, BARD1, CSH1, TNFRSF1A, SMN1, HSD11B1, AMH, ADORA2B, REN, PAPPA, CDH5, CXCL8, FGF2, CEACAM5, MTA3, FZD5, GNRH1, MAPK1, TIMP1, HLA-A, SLC6A2, PGR, ETS2, GJA1, NECTIN2,
CNR1, APP, MUC16, NOS2, MMP2, PGF, IL6, AQP9, MUC2, FSHR, LHCGR, SLC23A2, IL1R2, TIMP2, LIF, MAPK3, ERVFRD-1, PTX3, LIFR, LEP, CYP24A1, KIT, ESR1, AFP, AKT1,
IL1B, MFGE8, ANGPT1, INHBB, VEGFA, CLDN5, HOXA10, MMP8, ADIPOQ, SLC6A4, SOX2
